# oculocutaneous albinism type IA

Organism: Homo sapiens
Source: Alliance of Genome Resources disease annotations
Evidence codes: IAGP association of genotype and phenotype; IDA direct assay

An oculocutaneous albinism that has material basis in an autosomal recessive null mutation of TYR on chromosome 11q14.3 with no residual protein activity.

Associated genes (1):
- TYR (tyrosinase): implicated, IAGP PMID:20447099; IDA PMID:19436266; IAGP PMID:22088535; 2 more

Identifier: DOID:0070094
Synonyms: albinism 1; albinism I; ATN; OCA1; OCA1A; Oculocutaneous Albinism Type 1
Parent terms: is a Oculocutaneous Albinism Type I, Temperature-Sensitive
